NONHSAG014754
Homo sapiens, miEAA, NPInter precursor

microRNAs (2):
- hsa-mir-191
- hsa-mir-24-1
